PPP1R15B (Homo sapiens): relations recorded in MSigDB transcription factor motif sets

PPP1R15B has its expression controlled by NRF1; SMAD1; YY1.